Organism: Canis lupus familiaris
Source: Gene Ontology annotations
Aspect: cellular component
Evidence codes: IBA biological aspect of ancestor; IEA electronic annotation

Genes annotated directly (2):
- TLR1 (toll like receptor 1): part of, IBA; IEA
- TLR2 (toll like receptor 2): part of, IEA

GO term: Toll-like receptor 1-Toll-like receptor 2 protein complex
A heterodimeric protein complex containing Toll-like receptor 1 (TLR1) and Toll-like receptor 2 (TLR2).
Identifier: GO:0035354
Synonyms: TLR1-TLR2 protein complex; TLR1:TLR2 complex; TLR2:TLR1 heterodimer; toll-like receptor TLR1:TLR2 heterodimeric complex
Parent terms: is a plasma membrane signaling receptor complex
